P00026 Heterotrimeric G protein signaling pathway Gi alpha and Gs alpha mediated pathway
Rattus norvegicus, miEAA, miRWalk Pathways mature

microRNAs (4):
rno-miR-150-5p rno-miR-342-3p rno-miR-290 rno-miR-1-3p
